Organism: Mus musculus
Source: DoRothEA, low-confidence levels D and E
Confidence scale: A (highest, curated) to E (lowest, predicted from motifs or co-expression)

Confidence E, positive mode of regulation (517):
Ccar2, Nme6, Prr14l, Crtc1, Piezo1, Depdc5, Smpd4, Xpo4, Rnf121, Setd1b, Wrap73, Tssk4, Pigo, Vps39, Pcnt, Limd1, Wiz, Cep295, Commd5, Zzef1, Prdm2, Sec16a, Zfp629, Sfswap, Pole,
Gorasp1, Gba2, Arfgap2, Zswim8, Pigg, Atp13a2, Gtf3c1, Zfp740, Ppp2r5d, Heatr6, Zfp335, Usp19, Dhx33, Ccdc97, Zfp641, Rbm19, Ubn1, Dido1, Bahd1, Cog1, Kmt2b, Prrc2b, Capn10, Zfp865, Zbtb45,
Nsd1, Vmac, Srcap, Pofut1, Myo19, Fkbp15, Mical3, Ube3b, Birc6, Tubgcp2, Zfp382, Mapkbp1, Gtf3c2, Cep250, Sap130, Tnrc18, Acad10, Gon4l, Inppl1, Supt16, Mthfsd, Spdye4a, Mtor, Dcaf7, Eif4enif1,
Nup214, Pnkp, Nsun2, Hars2, Asb16, Nsun5, Morc2b, Ndst2, Pacs2, Arhgef18, Setd6, Shprh, Ep300, Chfr, Mroh1, Zfp746, Snrnp200, Eprs1, Ppp6r1, Klhl38, Ercc2, Supt5, Map4k2, Zfp592, Son,
Ubap2, Cul7, Trim62, Rnf40, Brd9, Tmem94, Faap100, Ighmbp2, Zfp78, Gbf1, Hcfc1, Borcs8, Sarm1, Spen, Spout1, Hectd4, Hectd3, Fan1, Spdye4b, Cdan1, Ankmy1, Zc3h18, Slc12a4, Clec16a, Ctc1,
Scaf1, Usp22, Gpatch8, Nelfb, Rtel1, Ndor1, Tsc2, Snapc4, Pom121, Dmwd, Htt, Atg16l1, Stat2, Sf1, Fhip1b, Zdhhc8, Neurl4, Herc1, Pip5k1c, Baz2a, Cmtr1, 0610030E20Rik, Rfx5, Fbrs, Eif2b5,
Zbtb40, Supt6, Ppp5c, Bcl9, Ptpn18, Lrrc47, Mvb12b, Trim39, Fbxl18, Ccdc93, Dpf2, Dnajc11, Cep89, Ncdn, Alg12, Zfp764, Taf6l, Tjap1, Dhx16, Sh2b1, Extl3, Hnrnpul2, Zxdc, Snap47, Szt2,
Idh3b, Camta2, Zscan29, Drg2, Zfp553, Mau2, Med22, Gcn1, Foxj2, Brd1, Pdpk1, Map3k3, Cpsf7, Tnpo2, Frs3, Fbh1, Vps33b, Brpf3, Uba1, Trappc12, Paxip1, Rptor, Ccdc142, Herc2, Fam193a,
Ttll11, Ppp6r2, Gtpbp3, Ino80, Heatr1, Coq8b, Pgs1, Zfp764l1, Chd4, Megf8, Plec, Proser3, Ptpn23, Dpp9, Pfas, Sec24c, Ankfy1, Zfp362, Cic, Zfyve26, Mettl16, Kdm3b, Rnf220, Chd8, Ipo13,
Ipo9, Las1l, Tirap, Bsn, Mdc1, Sart3, Nfx1, Letm1, Ankrd52, Zfp213, Git2, Glyr1, Noc2l, Polr3a, Tti1, Pbx2, Smcr8, Rgp1, Klc2, Morc2a, Fus, Rab11fip3, Dnpep, Slx4, Ewsr1,
Tmub2, Zfp512b, Cabin1, Prpf8, Polr3h, Clk2, Krabd3, Wdr24, Taok2, Cdk5rap2, Zfp687, Armh3, Pomt2, Atxn7l3, Add1, Tfip11, Zscan25, Rrp8, Tcof1, Klhl36, Numa1, Urgcp, Prrc2a, Trim65, Tom1l2,
Cc2d1b, Abcf3, Tecpr1, Smarcc2, Zfp319, Zfp623, Ralgapb, Ube2o, Rxrb, Nisch, Nudcd3, Mbd1, Tecpr2, Usp20, Taf4, Phf12, Mgrn1, Brd3, Vps52, Rpap1, Dhx38, Rnf123, Pkd1, Txlna, Aar2,
Smg6, Zer1, Zfp346, Dhx35, Upf1, Tubgcp3, L3mbtl2, Top3a, Urb1, 1700030K09Rik, Slc38a7, Zfp786, Maml1, Slc12a9, Meak7, Larp1, Zfp384, Zfp646, Rnf34, Arih2, Araf, Prr12, Jrk, Trmt44, Vac14,
Pi4ka, Nup62, Bag6, Gpn2, Ylpm1, Lrrc14, Dhx30, Zc3h10, Txnrd2, Cdk13, Mga, Fxr2, Pigs, Pdcd11, Mbtps1, Tpcn2, Ubr4, Porcn, Fbxw8, Fcsk, Ikzf4, Wwp2, Slc41a3, Strip1, Socs7,
Exoc3, Aars2, Gigyf1, Mcm3ap, Qrich1, Zfp41, Eif2b1, Pcsk7, Ankrd11, Dctn5, Slc39a13, C2cd3, Dgcr8, E2f4, Asb1, Drosha, Pygo2, Ranbp3, Vps33a, Tango2, Hif1an, Zfp407, Vps11, Setdb1, Atp9b,
Arid1a, Mtcl2, Akap8, Lig3, Dennd4b, Ranbp10, Kmt2a, Cactin, Foxk1, Zbtb49, Prdm11, Ftsj3, Ncoa6, Elac2, Mark2, Pycr2, Trrap, E4f1, Vipas39, Baz1b, Sympk, Slc7a6os, Cul9, Tyk2, Ric8a,
Tep1, Sugp1, Phaf1, Nol9, Tars2, Wdr81, Agbl5, Clba1, Igsf9b, Pias3, Cdc42bpb, Zc3h7b, Kmt2d, Asb6, Sptan1, Rnf213, Zfp763, Dlg5, Patz1, Zswim9, Ice1, Pomgnt1, Polg, Zfp526, Smyd5,
Pcnx3, Mcrs1, Cad, Nop9, Zmiz2, Ints1, Nrf1, Rnf31, Zfp174, Prpf6, Llgl1, Dync1h1, Mms19, Wdr90, Prpf40b, Kdm4a, Madd, Tbc1d9b, Eif2b4, Rtl6, Rmnd5b, Ints15, Dctn1, Dhx37, Ess2,
Tcf3, Mus81, Raver1, Zfp282, Ago1, Edc4, Med15, Med24, Tbc1d13, Ercc3, Gpc1, Otud5, Zfp324, Abcc10, Dstyk, Bltp2, Nfrkb, Nmt1, Scap, Mbd6, Tab1, Crebbp, Mllt10, BC017158, Phf2,
Ap3d1, Ip6k1, Cherp, Sipa1l3, Mavs, Lztr1, Wdtc1, Btbd9, Def8, Brpf1, Sbf1, Polr1a, Rprd2, Taf6, Arhgef11, Exoc7, Spg7, Amer1, Camsap1, Smarcd1, Dnaaf5, Cep104, Mtg2, Ep400, Dhx8,
Plod3, Nr2c2, Arsg, Xpo6, Ehmt1, Supt20, Zc3h4, Rubcn, Acad12, Dgcr2, Atg9a, Huwe1, Nfatc2ip, Neu3, Phrf1, Kctd7, Tgfbrap1

Transcription factor: Zfp142 (zinc finger protein 142)
